Organism: Saccharomyces cerevisiae S288C
Source: Saccharomyces Genome Database phenotype annotations

Genes whose perturbation gives this phenotype (1):
- PEX3 (Pex3p): null, classical genetics, slight increase in acetyl-carnitine; log2 ratio of pex3/WT = 0.18 PMID:41612055

Phenotype: chemical compound accumulation: increased (O-acetyl-L-carnitine)
Parent terms: is a chemical compound accumulation: increased
